GO term: mRNA capping enzyme complex
Species: Rattus norvegicus
Database: Gene Ontology annotations
Description: A protein complex that consists of an RNA 5' triphosphatase and a guanyl transferase (Cet1p and Ceg1p in S. cerevisiae; Pct1 and Ceg1 in S. pombe) and is involved in mRNA capping.
Identifier: GO:0031533
Parent terms: is a nuclear protein-containing complex
Aspect: cellular component
Evidence codes: IBA biological aspect of ancestor; IEA electronic annotation; ISO sequence orthology

Genes annotated directly (2):
- Ramac (RNA guanine-7 methyltransferase activating subunit): part of, IEA; IBA; ISO
- Rnmt (RNA (guanine-7-) methyltransferase): part of, ISO
